Organism: Homo sapiens
Source: miEAA, miRWalk GO mature

microRNAs (9):
hsa-miR-138-5p, hsa-miR-215-5p, hsa-miR-192-5p, hsa-miR-26b-5p, hsa-miR-615-3p, hsa-miR-335-5p, hsa-miR-124-3p, hsa-miR-128-3p, hsa-miR-10a-5p

microRNA set: GO0070326 very low density lipoprotein particle receptor binding
